Organism: Homo sapiens
Source: Harmonizome dataset Pathway Commons Protein-Protein Interactions
Set type: interacting protein
Association: protein-protein associations from low-throughput or high-throughput protein-protein interaction data
Measurement: association by data aggregation

Genes (71):
- RAD18 (RAD18 E3 ubiquitin protein ligase)
- UBA52 (ubiquitin A-52 residue ribosomal protein fusion product 1)
- APP (amyloid beta precursor protein)
- TRIM63 (tripartite motif containing 63)
- PSME1 (proteasome activator subunit 1)
- OXSR1 (oxidative stress responsive kinase 1)
- IPO9 (importin 9)
- WARS1 (tryptophanyl-tRNA synthetase 1)
- SEH1L (SEH1 like nucleoporin)
- CYLD (CYLD lysine 63 deubiquitinase)
- XIAP (X-linked inhibitor of apoptosis)
- PBK (PDZ binding kinase)
- UBE2S (ubiquitin conjugating enzyme E2 S)
- OTUB2 (OTU deubiquitinase, ubiquitin aldehyde binding 2)
- HERC4 (HECT and RLD domain containing E3 ubiquitin protein ligase 4)
- TADA3 (transcriptional adaptor 3)
- PJA1 (praja ring finger ubiquitin ligase 1)
- CLNS1A (chloride nucleotide-sensitive channel 1A)
- TRIM5 (tripartite motif containing 5)
- UBC (ubiquitin C)
- USP28 (ubiquitin specific peptidase 28)
- UBA5 (ubiquitin like modifier activating enzyme 5)
- UBP1 (upstream binding protein 1)
- KDM5C (lysine demethylase 5C)
- HNF4A (hepatocyte nuclear factor 4 alpha)
- USP13 (ubiquitin specific peptidase 13)
- RAD23A (RAD23 nucleotide excision repair protein A)
- GNPDA1 (glucosamine-6-phosphate deaminase 1)
- UCHL3 (ubiquitin C-terminal hydrolase L3)
- TGM3 (transglutaminase 3)
- RPS27A (ribosomal protein S27a)
- TXNDC17 (thioredoxin domain containing 17)
- ZNF593 (zinc finger protein 593)
- P4HB (prolyl 4-hydroxylase subunit beta)
- STK33 (serine/threonine kinase 33)
- ATP6V1A (ATPase H+ transporting V1 subunit A)
- RNH1 (ribonuclease/angiogenin inhibitor 1)
- TRIM54 (tripartite motif containing 54)
- TRIM55 (tripartite motif containing 55)
- TRIM39 (tripartite motif containing 39)
- CDC34 (cell division cycle 34, ubiquitin conjugating enzyme)
- RAD23B (RAD23 nucleotide excision repair protein B)
- TNFRSF10D (TNF receptor superfamily member 10d)
- SUMO2 (small ubiquitin like modifier 2)
- RNF11 (ring finger protein 11)
- USP32 (ubiquitin specific peptidase 32)
- PLA2G2A (phospholipase A2 group IIA)
- PCNA (proliferating cell nuclear antigen)
- NT5C2 (5'-nucleotidase, cytosolic II)
- TRIM26 (tripartite motif containing 26)
- TCEAL4 (transcription elongation factor A like 4)
- KRT77 (keratin 77)
- TRIML1 (tripartite motif family like 1)
- PSMA3 (proteasome 20S subunit alpha 3)
- UBR1 (ubiquitin protein ligase E3 component n-recognin 1)
- SIRT7 (sirtuin 7)
- URM1 (ubiquitin related modifier 1)
- DVL2 (dishevelled segment polarity protein 2)
- RFFL (ring finger and FYVE like domain containing E3 ubiquitin protein ligase)
- CCT6A (chaperonin containing TCP1 subunit 6A)
- PMS1 (PMS1 homolog 1, mismatch repair system component)
- THTPA (thiamine triphosphatase)
- ZFP91 (ZFP91 zinc finger protein, atypical E3 ubiquitin ligase)
- PRDX1 (peroxiredoxin 1)
- TXNL1 (thioredoxin like 1)
- MCTS1 (MCTS1 re-initiation and release factor)
- TRAF6 (TNF receptor associated factor 6)
- PRKAB1 (protein kinase AMP-activated non-catalytic subunit beta 1)
- TRNT1 (tRNA nucleotidyl transferase 1)
- UBE2H (ubiquitin conjugating enzyme E2 H)
- TWF1 (twinfilin actin binding protein 1)

Set: USP5
ubiquitin specific peptidase 5 (isopeptidase T). Ubiquitin (see MIM 191339)-dependent proteolysis is a complex pathway of protein metabolism implicated in such diverse cellular functions as maintenance of chromatin structure, receptor function, and degradation of abnormal proteins. A late step of the process involves disassembly of the polyubiquitin chains on degraded proteins into ubiquitin monomers. USP5 disassembles branched polyubiquitin chains by a sequential exo mechanism, starting at the proximal end of the chain (Wilkinson et al., 1995 [PubMed 7578059]).[supplied by OMIM, Mar 2010] (NCBI Entrez Gene Database, 8078)
Link: http://www.ncbi.nlm.nih.gov/gene/8078
